Organism: Rattus norvegicus
Source: miEAA, MNDR precursor

microRNAs (63):
rno-mir-101a, rno-mir-146b, rno-mir-146a, rno-mir-485, rno-mir-21, rno-mir-342, rno-mir-451, rno-mir-30e, rno-mir-376b, rno-mir-199a, rno-mir-150, rno-mir-32, rno-mir-206, rno-mir-98, rno-mir-214, rno-mir-151, rno-mir-185, rno-mir-15b, rno-mir-374, rno-mir-144, rno-mir-132, rno-mir-1, rno-mir-192, rno-mir-22, rno-let-7e,
rno-mir-448, rno-mir-125a, rno-mir-141, rno-mir-210, rno-mir-139, rno-mir-187, rno-mir-34b, rno-mir-196a, rno-mir-101b, rno-mir-375, rno-mir-23b, rno-mir-134, rno-mir-494, rno-mir-16, rno-mir-211, rno-mir-296, rno-mir-449a, rno-mir-483, rno-mir-330, rno-mir-142, rno-mir-10b, rno-mir-34c, rno-mir-96, rno-mir-423, rno-mir-33,
rno-mir-10a, rno-mir-153, rno-mir-20b, rno-mir-376c, rno-mir-301a, rno-mir-99b, rno-mir-106b, rno-mir-204, rno-mir-488, rno-mir-320, rno-mir-130a, rno-mir-140, rno-mir-345

microRNA set: Brain injury chronic
